# Germinal center kinases (GCK)

Organism: Drosophila melanogaster
Source: FlyBase gene groups

Members (8):
msn Tao hppy Slik hpo fray ninaC GckIII

Identifier: FBgg0000236
Parent terms: subgroup of Ste20 kinases (STE20)
